Organism: Homo sapiens
Source: miEAA, miRWalk GO mature

microRNAs (22):
- hsa-miR-101-3p
- hsa-miR-103a-3p
- hsa-miR-124-3p
- hsa-miR-1303
- hsa-miR-140-5p
- hsa-miR-155-5p
- hsa-miR-15b-5p
- hsa-miR-16-5p
- hsa-miR-186-5p
- hsa-miR-192-5p
- hsa-miR-196a-5p
- hsa-miR-215-5p
- hsa-miR-26b-5p
- hsa-miR-32-5p
- hsa-miR-335-5p
- hsa-miR-433-3p
- hsa-miR-503-5p
- hsa-miR-548b-3p
- hsa-miR-7-5p
- hsa-miR-92a-3p
- hsa-miR-93-5p
- hsa-miR-96-5p

microRNA set: GO0005104 fibroblast growth factor receptor binding
